GO term: positive regulation of t-circle formation
Species: Rattus norvegicus
Database: Gene Ontology annotations
Description: Any process that activates or increases the frequency, rate or extent of t-circle formation.
Identifier: GO:1904431
Synonyms: positive regulation of telomeric circle formation; up regulation of t-circle formation; up regulation of telomeric circle formation; up-regulation of t-circle formation; up-regulation of telomeric circle formation; upregulation of t-circle formation
Parent terms: is a positive regulation of telomere maintenance; is a positive regulation of cellular component biogenesis; is a regulation of t-circle formation
Regulates: positively regulates t-circle formation
Aspect: biological process
Evidence codes: ISO sequence orthology

Genes annotated directly (3):
- Ercc1 (ERCC excision repair 1, endonuclease non-catalytic subunit): involved in, ISO
- Slx1b (SLX1 homolog B, structure-specific endonuclease subunit): involved in, ISO
- Slx4 (SLX4 structure-specific endonuclease subunit): involved in, ISO
